Organism: Mus musculus
Source: Enrichr library MGI Mammalian Phenotype 2017
Set type: genes associated with a phenotype

Genes (37):
- Ace2 (angiotensin converting enzyme 2)
- Acss1 (acyl-CoA synthetase short-chain family member 1)
- Adam17 (a disintegrin and metallopeptidase domain 17)
- Agrp (agouti related neuropeptide)
- Amacr (alpha-methylacyl-CoA racemase)
- Aqp3 (aquaporin 3)
- Atp8b1 (ATPase, class I, type 8B, member 1)
- B3gnt6 (UDP-GlcNAc:betaGal beta-1,3-N-acetylglucosaminyltransferase 6)
- Cd59a (CD59a antigen)
- Scp2 (sterol carrier protein 2, liver)
- Cth (cystathionine gamma lyase)
- Cyp1a1 (cytochrome P450, family 1, subfamily a, polypeptide 1)
- Dll1 (delta like canonical Notch ligand 1)
- Eif2ak4 (eukaryotic translation initiation factor 2 alpha kinase 4)
- Enpp3 (ectonucleotide pyrophosphatase/phosphodiesterase 3)
- Fads2 (fatty acid desaturase 2)
- Gpa33 (glycoprotein A33 transmembrane)
- Gpr15 (G protein-coupled receptor 15)
- Hmgn3 (high mobility group nucleosomal binding domain 3)
- Hspa4l (heat shock protein 4 like)
- Il17b (interleukin 17B)
- Il17re (interleukin 17 receptor E)
- Lif (leukemia inhibitory factor)
- Map3k8 (mitogen-activated protein kinase kinase kinase 8)
- Muc2 (mucin 2)
- Nlrp6 (NLR family, pyrin domain containing 6)
- Nos3 (nitric oxide synthase 3, endothelial cell)
- Nr0b2 (nuclear receptor subfamily 0, group B, member 2)
- Nr1i3 (nuclear receptor subfamily 1, group I, member 3)
- Pex7 (peroxisomal biogenesis factor 7)
- Pmch (pro-melanin-concentrating hormone)
- Pnrc2 (proline-rich nuclear receptor coactivator 2)
- Selenop (selenoprotein P)
- Sgk1 (serum/glucocorticoid regulated kinase 1)
- Tdp2 (tyrosyl-DNA phosphodiesterase 2)
- Tktl1 (transketolase-like 1)
- Tnfaip8 (tumor necrosis factor, alpha-induced protein 8)

Gene list: MP:0010180 increased susceptibility to weight loss
